Organism: Homo sapiens
Source: Harmonizome dataset Pathway Commons Protein-Protein Interactions
Set type: interacting protein
Association: protein-protein associations from low-throughput or high-throughput protein-protein interaction data
Measurement: association by data aggregation

Genes (9):
- AKT1 (AKT serine/threonine kinase 1)
- CASR (calcium sensing receptor)
- CD247 (CD247 molecule)
- ELAVL1 (ELAV like RNA binding protein 1)
- HSP90AA1 (heat shock protein 90 alpha family class A member 1)
- MAPK14 (mitogen-activated protein kinase 14)
- NRF1 (nuclear respiratory factor 1)
- ONECUT1 (one cut homeobox 1)
- UBC (ubiquitin C)

Gene set: PI4K2B
phosphatidylinositol 4-kinase type 2 beta. Phosphatidylinositol 4-kinases (PI4Ks) phosphorylate phosphatidylinositol to generate phosphatidylinositol 4-phosphate (PIP), an immediate precursor of several important signaling and scaffolding molecules. PIP itself may also have direct functional and structural roles. PI4K2B is a primarily cytosolic PI4K that is recruited to membranes, where it stimulates phosphatidylinositol 4,5-bisphosphate synthesis (Wei et al., 2002 [PubMed 12324459]).[supplied by OMIM, Jun 2008] (NCBI Entrez Gene Database, 55300)
Link: http://www.ncbi.nlm.nih.gov/gene/55300
